# SOX8 (SRY-box transcription factor 8)

Organism: Homo sapiens
Source: ChEA3 tissue library, breast
Content: genes co-expressed with the factor in samples of this tissue

Co-expressed genes (300):
CYP11B2, NYNRIN, KRT3, OR8A1, OR8D2, OR13J1, RP11-566K19.8, CFL1P8, ACTL7A, JPH3, DBX1, PITX3, QRFP, HTR1A, PPY, MYO1H, KRT18P14, KCNV2, SLC22A11, IGHV3-54, RP11-347H15.6, RP11-113D6.3, AC016696.1, KRTAP9-12P, TOMM22P3,
PRSS3P5, FTLP16, SYF2P1, RP11-158C21.2, OR10B1P, WBP1LP11, RP11-12D5.3, TSEN15P3, IFNA5, CTBP2P3, RP11-457P14.6, RP11-788A1.1, RPL12P40, RPL12P45, RPL30P6, ZACNP1, SLC6A18, OR5F2P, FKBP4P8, KRTAP12-4, RP1-144C9.2, RP11-758I14.2, RP11-643N23.2, REM2, SDHCP1,
RP5-1014O16.1, RP11-832N8.1, SOX21, SLC5A11, H1-7, AC006326.3, AC114783.1, CNN2P1, RP4-620E11.5, SLC66A2P1, CHCHD4P5, RP11-136I13.1, OR7E97P, CDH16, NAP1L4P2, RPL23AP3, CLIC4P3, RP11-350E12.5, OR7A10, LETM1P2, KRTAP10-12, RP4-673D20.3, RPL6P2, CD300C, IL27,
RP6-29D12.2, OR2J3, RP11-139E19.2, OR51A5P, RPL36AP33, OR10H5, HMGN2P21, RP11-368M16.6, GPHB5, TMEM59L, PSMA3P1, RP11-320P11.1, GLRA4, TEX44, PHOX2A, OR6C75, MTND4P8, GEMIN8P3, PRM2, TRGV5P, GSTM2P1, TMEM38A, KRT35, MYBPC3, OR5M3,
TSEN2P1, RPL23AP83, RPL17P35, FKBP4P7, RP11-328P23.2, AC005255.6, DEFT1P, GK2, TRBV29OR9-2, CYCSP44, STOML1, TRBV7-2, CYCSP40, ERVW-2, LCN8, PRM3, RP11-216M21.8, RPL12P18, PAICSP2, SLC29A4P1, ADGRB2, RP11-629P16.1, ASIP, LRRC3C, FAM25BP,
RP11-1166P10.6, AL356806.3, OR2AG2, RABGEF1, OR6L1P, ESPNL, RAB6B, RP11-388E23.3, CNIH2, RP11-160N1.8, ZNRF4, ATP6V1E1P1, RP11-535I24.2, SPATA31F3, C20orf202, SLC25A5P9, RP11-336N8.2, SUPT20HL1, MAPKAPK5P1, SOX3, OR7H1P, RP11-374M1.10, RP11-767C4.1, TNFRSF8, GS1-388B5.3,
RPSAP65, DPF1, FGD2, OR7E19P, RPN1, MBL3P, OR7E154P, CTD-2571E19.3, TNP2, APOBR, TRBV10-3, CTD-2021A8.2, RP11-415K20.1, OR14K1, MAGEE2, SCRT1, CD40, IGHV1-24, PRPF40B, BSN, KIR2DS4, ZSCAN1, OR9Q2, CASQ2, RP11-340I6.5,
RP11-203F10.1, NKX6-1, CTD-2195M18.2, C11orf87, SLC6A2, SAGE3P, YPEL4, FTLP4, EGLN1P1, TARS2P1, SLX9P3, RPL12P43, SRRM4, RPS17P8, SLC25A47P1, PPP2R2B, TRBV20OR9-2, RP11-561N12.5, RP11-146D12.5, RP11-364M6.1, CTD-2026D23.1, CCM2L, KIF4B, SCN2B, RPL23AP72,
OR51V1, CDV3P1, DKKL1P1, AC012354.8, GAST, SIGLEC1, SIGLEC20P, FAM153CP, DNAH17, CICP11, TNIP3, OR8R1P, RP4-756H11.4, RP11-555K2.2, PHKG1P2, ANAPC1P1, TRIM60P19, HRK, HGH1, NTN1, CDRT15, GPR148, RPL35AP35, RP11-77O7.1, RUNDC3B,
CHCT1, BHLHE23, ALG1L12P, RP1-319M7.2, ABC12-47964100C23.1, MAFA, TMEM179, NPAS4, ARF1P3, PAICSP3, PROK1, TEX26, RPL23AP41, HNRNPDLP4, USP17L5, RP11-478C1.8, RP4-593M8.1, GAL3ST1, NTRK1, RPS2P1, OR8A3P, SLC22A25, FAM32BP, RPL23AP12, RP11-613E4.4,
GPC5, TRBV11-3, RP1-95L4.4, RP11-814E24.3, ASMT, RP11-344N17.12, RCC2P4, WAS, OR2Y1, FAM166AP10, VPS37D, AC118758.1, RHBG, ATP5MC2P1, OTP, TEX13D, ERP29P1, CTD-2587H24.1, DOCK11P1, LUZP2, RP11-639F1.3, TPT1P8, RP11-568K15.2, ALX1, OR1E1,
SSTR3, DGKG, SUMO2P3, ABCC6P2, RP11-219H23.2, RP11-589C21.2, RP11-385J1.3, HMGB3P23, KASH5, ABHD17AP9, RP11-149F8.4, PCMTD1P2, CD4, RP11-497H16.7, OR51T1, GARIN5B, SLC25A6P1, RP11-740N7.4, LEFTY2, CCDC63, OR7A15P, ANKRD23, ZDHHC11, CTD-2267D19.7, SUMO2P20
